# abnormal localization of kidney

Organism: Homo sapiens
Source: Harmonizome dataset HPO Gene-Disease Associations
Set type: phenotype
Association: gene-phenotype associations by mapping disease genes to disease phenotypes
Measurement: association by data aggregation

An abnormal site of the kidney. (Human Phenotype Ontology, HP_0100542)

Genes (94):
AKT3 ARID1A ARID1B BAZ1B BRAF BRCA2 BRIP1 CCBE1 CCND2 CCNQ CD96 CHD7 CHN1 CHST14 CLIP2 DHCR7 DKC1 DNA2 DSE ELN ERCC4 ESCO2 FANCA FANCB FANCC
FANCD2 FANCE FANCF FANCG FANCI FANCL FANCM FAT4 FGFR2 FLII FNBP4 FUZ GATA3 GLI3 GTF2I GTF2IRD1 HMGA2 HNF1B HOXD13 HRAS JAM3 KDM6A KMT2D KRAS LEMD3
LHX1 LIMK1 LRP4 MNX1 NIPBL PALB2 PAX2 PIK3R2 POR PORCN PTPN11 RAB18 RAB3GAP1 RAB3GAP2 RAD51C RAF1 RAI1 RARB RBBP8 RBM10 RBM8A RECQL4 RFC2 RPL11 SALL1
SALL4 SC5D SEMA3E SLX4 SMARCA4 SMARCB1 SMARCE1 SMOC1 SOX11 SPINK5 STRA6 TBC1D20 TBL2 TBX22 TBX6 TCTN3 THOC6 VANGL1 WT1

Link: http://compbio.charite.de/hpoweb/showterm?id=HP:0100542
